Organism: Homo sapiens
Source: miEAA, MNDR precursor

microRNAs (1):
hsa-mir-208b

microRNA set: Her2-receptor positive breast cancer
